GO term: oligosaccharyltransferase complex
Species: Danio rerio
Database: Gene Ontology annotations
Description: A protein complex that is found in the endoplasmic reticulum membrane of eukaryotes and transfers lipid-linked oligosaccharide precursor to asparagine residues on nascent proteins. The complex includes at least eight non-identical subunits. Different forms of the complex containing distinct subunits have been detected in mammals.
Identifier: GO:0008250
Synonyms: oligosaccharyl transferase complex; OST complex
Parent terms: is a membrane protein complex; is a endoplasmic reticulum protein-containing complex; is a transferase complex; part of endoplasmic reticulum membrane
Aspect: cellular component
Evidence codes: IBA biological aspect of ancestor; IEA electronic annotation

Genes annotated directly (7):
- ddost (dolichyl-diphosphooligosaccharide--protein glycosyltransferase non-catalytic subunit): part of, IBA
- magt1 (magnesium transporter 1): part of, IBA
- ost4 (oligosaccharyltransferase complex subunit 4 (non-catalytic)): part of, IBA
- ostc (oligosaccharyltransferase complex subunit): part of, IEA; IBA
- rpn2 (ribophorin II): part of, IEA
- stt3b (STT3 oligosaccharyltransferase complex catalytic subunit B): part of, IBA; IEA
- tmem258 (transmembrane protein 258): part of, IEA
